GO term: extracellular vesicle
Species: Rattus norvegicus
Database: Gene Ontology annotations
Description: Any vesicle that is part of the extracellular region.
Identifier: GO:1903561
Parent terms: is a vesicle; is a extracellular membrane-bounded organelle
Child terms with annotated genes: extracellular exosome (181); prominosome (2); microvesicle (13)
Aspect: cellular component
Evidence codes: IBA biological aspect of ancestor; IDA direct assay; IEA electronic annotation; ISO sequence orthology; ISS sequence or structural similarity

Genes annotated directly (14):
- Apoa1 (apolipoprotein A1): is active in, IBA
- Apoa4 (apolipoprotein A4): is active in, IBA
- Apoa5 (apolipoprotein A5): is active in, IBA
- Apoe (apolipoprotein E): is active in, IBA | located in, ISS; IEA; ISO
- Arc (activity-regulated cytoskeleton-associated protein): located in, IDA PMID:29328916
- Arrdc1 (arrestin domain containing 1): located in, ISS; IEA; ISO
- Arrdc4 (arrestin domain containing 4): located in, ISS; ISO
- Has2 (hyaluronan synthase 2): located in, ISS; IEA; ISO
- Hexd (hexosaminidase D): located in, IEA; ISO
- Mir21 (microRNA 21): located in, IDA PMID:31102912
- Peg10 (paternally expressed 10): is active in, ISO | located in, ISO
- Phospho1 (phosphoethanolamine/phosphocholine phosphatase 1): located in, IEA; ISO
- Pmel (premelanosome protein): located in, ISO
- Slc11a2 (solute carrier family 11 member 2): located in, ISO

Further genes annotated to more specific terms (192):
Abcb6 Ace Actg1 Actg1l1 Acy1 Adam15 Ago2 Ahnak Alb Aldoa Anpep Anxa1 Anxa2 Aoc1 Ap3b1 Ap3d1 Aqp1 Aqp2 Asah2 Bag6 Bhmt Bloc1s5 Bloc1s6 Ca4 Cd274
Cd47 Cd63 Cd81 Cd86 Cd9 Clic1 Cubn Defb1 Defb15 Defb34 Dicer1 Dtnbp1 Egf Epcip Faslg Fn1 Gars1 Gprc5b Gprc5c Gprc5d H2ac1 H2ac10 H2ac12 H2ac18 H2ac20
H2ac21 H2ac23 H2ac25 H2ac4 H2aj H2ax H2bc12 H2bc12l1 H2bc14 H2bc18 H2bc21 H2bc27 H2bc3 H2bc6 H2bc8 H2bcl1 H2bcl2 H3c1 H3c10 H4c1 H4c14 H4c8 H4cl1 Haus8l2 Hist1h2ac
Hist1h2af Hist1h2ah Hist1h2ai hist1h2ail2 Hist1h2al1 Hist1h2an Hist1h2ao Hist1h2bo Hist1h2bq Hist1h3b Hist2h2aa2 Hnrnpa2b1 Hspa4 Hspa8 Hspd1 Icam1 Ide Ist1 Itga2b Kif12 Krt13 Lamp2 LOC100909977 LOC100910554 Mir106a
Mir106b Mir10b Mir122 Mir125a Mir125b1 Mir125b2 Mir143 Mir145 Mir146a Mir16-2 Mir17 Mir193b Mir195 Mir19a Mir208a Mir20a Mir20b Mir22 Mir223 Mir23a Mir24-1 Mir24-2 Mir26a1 Mir26b Mir27a
Mir27b Mir29a Mir29b-3 Mir29b1 Mir29b2 Mir30c1 Mir30c2 Mir30d Mir31 Mir328 Mir342 Mir34a Mir423 Mir451a Mir671 Mirlet7a-2 Mirlet7a1 Mirlet7b Mirlet7c-1 Mirlet7c-2 Mirlet7f-1 Mirlet7f-1os Mirlet7f2 Muc1 Myoc
Naglu Nsun2 Park7 Pdcd6ip Pkd1 Pkhd1 Plaa Podxl Ppfia3 Prom1 Prom2 Qsox1 Rab11a Rab4a Rab5b Rap2b Rbmx Rbmxl1 Scnn1a Scnn1b Scnn1g Sdcbp Serpina5 Serpinb3 Serpine1
Slc12a1 Slc12a3 Slc26a4 Slc2a4 Slc30a3 Slc9a3 Snapin Snx18 Sord Sri Syt4 Tfrc Tmem98 Tsg101 Vasn Xpnpep2 Ybx1
